# NONMMUG022170

Organism: Mus musculus
Source: miEAA, NPInter mature

microRNAs (2):
mmu-miR-193a-3p, mmu-miR-325-3p
